GO term: phosphocreatine biosynthetic process
Species: Xenopus tropicalis
Database: Gene Ontology annotations
Description: The chemical reactions and pathways resulting in the formation of phosphocreatine, a phosphagen of creatine which is synthesized and broken down by creatine phosphokinase.
Identifier: GO:0046314
Synonyms: phosphocreatine anabolism; phosphocreatine biosynthesis; phosphocreatine formation; phosphocreatine synthesis
Parent terms: is a phosphocreatine metabolic process; is a phosphagen biosynthetic process
Aspect: biological process
Evidence codes: IBA biological aspect of ancestor; IEA electronic annotation

Genes annotated directly (3):
- ckb (creatine kinase, brain): acts upstream of or within, IEA | involved in, IBA
- ckm (creatine kinase, M-type): acts upstream of or within, IEA | involved in, IBA
- ckmt1b (creatine kinase, mitochondrial 1B): acts upstream of or within, IEA | involved in, IBA
